Gene list: TG(20:1(11Z)/22:5(4Z,7Z,10Z,13Z,16Z)/22:5(7Z,10Z,13Z,16Z,19Z))
Species: Homo sapiens
Database: Harmonizome dataset HMDB Metabolites of Enzymes
Link: http://www.hmdb.ca/metabolites/HMDB50734
Set type: metabolite
Association: protein-metabolite associations by manual literature curation
Measurement: association by literature curation

Genes (34):
APOA1, APOA4, APOA5, APOB, APOC3, APOE, CD36, CEL, CES1, CETP, CPT1A, CPT1B, CPT2, DGAT1, DGAT2, LIPA, LIPC, LIPE, LIPF, LIPG, LPL, MGLL, MOGAT1, MOGAT2, MOGAT3,
MTTP, P4HB, PLB1, PNLIP, PNLIPRP1, PNLIPRP2, PNPLA3, PNPLA4, SLC27A1
